Gene set: BACH1
Species: Homo sapiens
Database: Enrichr library Transcription Factor PPIs
Set type: proteins that physically interact with the named protein or belong to its complex

Genes (31):
- ANAPC5 (anaphase promoting complex subunit 5)
- ARF1 (ARF GTPase 1)
- ARF3 (ARF GTPase 3)
- BARD1 (BRCA1 associated RING domain 1)
- BRCA1 (BRCA1 DNA repair associated)
- BRCA2 (BRCA2 DNA repair associated)
- BRCC3 (BRCA1/BRCA2-containing complex subunit 3)
- CSNK1A1 (casein kinase 1 alpha 1)
- DYNLL1 (dynein light chain LC8-type 1)
- HDAC1 (histone deacetylase 1)
- HMMR (hyaluronan mediated motility receptor)
- MAFF (MAF bZIP transcription factor F)
- MAFG (MAF bZIP transcription factor G)
- MAFK (MAF bZIP transcription factor K)
- MAPK8 (mitogen-activated protein kinase 8)
- MLH1 (mutL homolog 1)
- NBN (nibrin)
- NCOR1 (nuclear receptor corepressor 1)
- NFE2L2 (NFE2 like bZIP transcription factor 2)
- PALB2 (partner and localizer of BRCA2)
- PATZ1 (POZ/BTB and AT hook containing zinc finger 1)
- PRKN (parkin RBR E3 ubiquitin protein ligase)
- RBCK1 (RANBP2-type and C3HC4-type zinc finger containing 1)
- SACK1D (scaffolding CK1 anchoring protein D)
- SMAD1 (SMAD family member 1)
- SMAD5 (SMAD family member 5)
- SMAD9 (SMAD family member 9)
- TOPBP1 (DNA topoisomerase II binding protein 1)
- TP53 (tumor protein p53)
- UBC (ubiquitin C)
- XPO1 (exportin 1)
